Organism: Danio rerio
Source: FishEnrichr library GO Biological Process GeneRIF
Set type: genes linked to the term through PubMed papers that mention both

Genes (12):
- aurka (aurora kinase A)
- dvl2 (dishevelled segment polarity protein 2)
- hsp90aa1.1 (heat shock protein 90 alpha family class A member 1, tandem duplicate 1)
- hspb1 (heat shock protein family B (small) member 1)
- hspb11 (heat shock protein, alpha-crystallin-related, b11)
- lurap1 (leucine rich adaptor protein 1)
- myo1b (myosin IB)
- myo1cb (myosin Ic, paralog b)
- myo1ea (myosin IEa)
- nanog (nanog homeobox)
- tp53 (tumor protein p53)
- wdr18 (WD repeat domain 18)

Gene set: regulation of cytoskeleton organization (GO:0051493)
